HuBMAP ASCT+B Annotations
Organism: Homo sapiens
Source: Harmonizome
Anatomical structure and cell type biomarker annotations from the HuBMAP ASCT+B tables

Brain_CT2_Thex 456: BMP6, ST8SIA6, TCF7L2
Brain_CT2_Splat 418: FEZF1
Brain_CT2_LLC 264: COL15A1, CRH
Spleen_CT2_Splenic Pericyte: NGFR
Brain_CT2_Midi 444: PLEKHH2, SEMA3C, SYT2
Brain_CT2_Splat 388: LAMA1, NPFFR2
Brain_CT2_CGE 278: CHRNA7, DDR2, WIF1
Brain_CT2_Inh L5-6 PVALB FAM150B: ALKAL2, MYBPC1, TNC
Knee_CT2_Prefibrocartilage Chondrocyte: COL2A1, CTHRC1, PRG4
Brain_CT2_OPC 34: OLIG1
Brain_CT2_Inh L1-3 VIP CBLN1: HTR2C, TAC3
Brain_CT2_Inh L2-3 SST NMU: HPSE2, NOS1, PIEZO2
Brain_CT2_CGE 280: LAMA3
Large intestine_CT1_lymphatic endothelium: CD274, NCAM1, PECAM1, UCHL1
Brain_CT2_Inh L1 PVALB SST ASIC4: ADAM33, NCKAP5, PRELID2
Liver_CT1_liver sinusoid endothelial cell: CD34, PECAM1
Brain_CT2_Thex 451: CASQ2, CD226
Brain_CT2_Splat 238: IL1RAPL2, ST18
Brain_CT2_CBI 305: BMPR1B, NTN1, TFAP2B
Brain_CT2_Midi 434: CTXN3, NPPC
Lymph node_CT1_Memory B Cell: CD19, CD27, HLA-DRA, KRT20, MS4A1
Liver_CT1_smooth muscle cell: ACTA2
Brain_CT2_DLCT6b 105: CCN2
Brain_CT2_Inh L2-5 PVALB HHIPL1: ADAMTS17, ADAMTS20, MDFIC
Peripheral nervous system_CT4_lumbar ganglion SST/TH neuron: SST, TH
Brain_CT2_Exc L6 THEMIS LINC00343: ANKRD30B
Brain_CT2_Inh L1-6 LAMP5 NES: CALR, EPHA3, EYA4, KIT, NTNG1
Brain_CT2_Inh L3-5 VIP IGDCC3: EREG, NOX4
Spleen_CT1_Superficial Zone B Cell: CD27, CR2, FCER2, IL6, KRT20
Brain_CT2_Splat 354: LHX1, TCF7L2
